Disease: oocyte/zygote/embryo maturation arrest 13
Species: Rattus norvegicus
Database: Rat Genome Database disease ontology annotations
Description: An oocyte/zygote/embryo maturation arrest that is characterized by female infertility due to recurrent preimplantation embryonic arrest and that has material basis in homozygous or compound heterozygous mutation in the ZFP36L2 gene on chromosome 2p21.
Identifier: DOID:0061315
Synonyms: oocyte maturation defect 13; OOMD13; OZEMA13
Parent terms: is a autosomal recessive disease; is a oocyte/zygote/embryo maturation arrest; is a Female Infertility
Evidence codes: ISO sequence orthology

Genes annotated directly (1):
- Zfp36l2 (zinc finger protein 36, C3H type-like 2): ISO from OMIM; ISO from ClinVar PMID:25741868
